Transcription factor: ATR (ATR checkpoint kinase)
Species: Homo sapiens
Database: TransmiR v3, ChIP-seq

Level 1: binding at a predicted promoter (3):
hsa-mir-10396a, hsa-mir-3648-2, hsa-mir-663a

Level 2: binding at a promoter supported by high-throughput data (7):
- hsa-mir-6801
- hsa-mir-4653
- hsa-mir-4485
- hsa-mir-92b
- hsa-mir-6762
- hsa-mir-6759
- hsa-mir-4461
